GO term: regulation of lamellipodium morphogenesis
Species: Macaca mulatta
Database: Gene Ontology annotations
Description: Any process that modulates the frequency, rate or extent of lamellipodium morphogenesis.
Identifier: GO:2000392
Parent terms: is a regulation of cell morphogenesis; is a regulation of lamellipodium organization
Regulates: regulates lamellipodium morphogenesis
Child terms with annotated genes: negative regulation of lamellipodium morphogenesis (1); positive regulation of lamellipodium morphogenesis (6)
Aspect: biological process
Evidence codes: IBA biological aspect of ancestor; IEA electronic annotation

Genes annotated directly (3):
- CD44 (CD44 molecule): involved in, IEA
- PDPN (podoplanin): involved in, IEA
- VIL1 (villin 1): involved in, IBA; IEA

Further genes annotated to more specific terms (6):
RREB1 CORO1C SRC ENPP2 KANK1 CORO1B
